positive regulation of osteoblast proliferation (GO:0033690)
Mus musculus, miEAA, GO Annotations indirect mature

microRNAs (70):
mmu-let-7b-5p mmu-miR-1190 mmu-miR-1192 mmu-miR-129-5p mmu-miR-133a-3p mmu-miR-148a-3p mmu-miR-148b-3p mmu-miR-152-3p mmu-miR-155-5p mmu-miR-15a-5p mmu-miR-15b-5p mmu-miR-16-5p mmu-miR-17-5p mmu-miR-1894-5p mmu-miR-1897-5p mmu-miR-1906 mmu-miR-1907 mmu-miR-195a-5p mmu-miR-1960 mmu-miR-1968-5p mmu-miR-1a-3p mmu-miR-205-5p mmu-miR-214-3p mmu-miR-223-3p mmu-miR-24-3p
mmu-miR-27a-3p mmu-miR-290a-5p mmu-miR-292a-5p mmu-miR-296-3p mmu-miR-298-5p mmu-miR-3065-5p mmu-miR-30e-5p mmu-miR-322-5p mmu-miR-324-3p mmu-miR-329-3p mmu-miR-339-5p mmu-miR-344-3p mmu-miR-362-3p mmu-miR-362-5p mmu-miR-378b mmu-miR-466d-5p mmu-miR-466f mmu-miR-466f-3p mmu-miR-466f-5p mmu-miR-466h-5p mmu-miR-466i-5p mmu-miR-466j mmu-miR-466k mmu-miR-466l-5p mmu-miR-466m-3p
mmu-miR-466m-5p mmu-miR-466n-5p mmu-miR-466o-3p mmu-miR-466q mmu-miR-467f mmu-miR-495-3p mmu-miR-497a-5p mmu-miR-501-5p mmu-miR-541-5p mmu-miR-669c-3p mmu-miR-669f-3p mmu-miR-669m-5p mmu-miR-677-5p mmu-miR-687 mmu-miR-709 mmu-miR-758-3p mmu-miR-761 mmu-miR-7b-5p mmu-miR-883a-5p mmu-miR-9-5p
